Gene list: regulation of synapse assembly (GO:0051963)
Species: Drosophila melanogaster
Database: FlyEnrichr library GO Biological Process GeneRIF
Set type: genes linked to the term through PubMed papers that mention both

Genes (20):
Akt ena fz2 GluRIIA GlyRS hpo l(2)gl Lar mir-8 mts Neto Notum Pak Srpk79D Strip Syx1A Ten-a Ten-m Vha100-1 wg
